Organism: Homo sapiens
Source: Enrichr library BioPlex 2017
Set type: proteins that physically interact with the named protein or belong to its complex
Resource: http://bioplex.hms.harvard.edu/

Genes (10):
- ARPC5 (actin related protein 2/3 complex subunit 5)
- UBXN4 (UBX domain protein 4)
- VAPA (VAMP associated protein A)
- FAF2 (Fas associated factor family member 2)
- CRTAC1 (cartilage acidic protein 1)
- DNAJC7 (DnaJ heat shock protein family (Hsp40) member C7)
- RNF19B (ring finger protein 19B)
- VAPB (VAMP associated protein B and C)
- XKRX (XK related X-linked)
- PPIAL4G (peptidylprolyl isomerase A like 4G)

Set: VPS13A
